DEXBROMPHENIRAMINE MALEATE
Homo sapiens, DSigDB

Evidence: approved drug, PubChem bioassay activity

Targets (2):
- KCNH2 (potassium voltage-gated channel subfamily H member 2): Potency 14.1254 uM
- HRH1 (histamine receptor H1)
